# NELF complex

Organism: Sus scrofa
Source: Gene Ontology annotations
Aspect: cellular component
Evidence codes: IBA biological aspect of ancestor; IEA electronic annotation

A complex of five proteins, designated NELF-A, -B, -C, -D, and -E in human, that can physically associate with RNP polymerase II to induce transcriptional pausing.

Genes annotated directly (3):
- NELFB (negative elongation factor complex member B): part of, IBA; IEA
- NELFCD (negative elongation factor complex member C/D): part of, IBA; IEA
- NELFE (negative elongation factor complex member E): part of, IEA

Identifier: GO:0032021
Synonyms: negative elongation factor complex
Parent terms: is a transcription elongation factor complex
